Organism: Gallus gallus
Source: Gene Ontology annotations
Aspect: biological process
Evidence codes: IEA electronic annotation; ISS sequence or structural similarity

Genes annotated directly (1):
- ATP1A2 (ATPase Na+/K+ transporting subunit alpha 2): involved in, ISS

Genes annotated directly: involved in, IEA (6):
- SLC1A7 (solute carrier family 1 member 7)
- SLC22A3 (solute carrier family 22 member 3)
- SLC29A1 (solute carrier family 29 member 1)
- SLC29A4 (solute carrier family 29 member 4)
- SLC6A11 (solute carrier family 6 member 11)
- SLC6A9 (solute carrier family 6 member 9)

Further genes annotated to more specific terms (10):
A0A8V0Z2H4, LOC112533511, PARK7, SLC18A2, SLC18A3, SLC18B1, SLC1A2, SLC6A1, SLC6A2, SLC6A4

GO term: neurotransmitter uptake
The directed movement of neurotransmitters into neurons or glial cells. This process leads to inactivation and recycling of neurotransmitters.
Identifier: GO:0001504
Synonyms: neurotransmitter import
Parent terms: is a neurotransmitter transport; is a import into cell
Child terms with annotated genes: histamine uptake (3); neurotransmitter reuptake (12)
